# metal ion binding (part 1 of 2)

Organism: Homo sapiens
Source: Harmonizome dataset GO Molecular Function Annotations 2015
Set type: molecular function

Interacting selectively and non-covalently with any metal ion. (Gene Ontology, GO_0046872)

Genes (3918):
AARS1, AARS2, AASDHPPT, ABAT, ABL1, ABL2, ABLIM1, ABLIM2, ABLIM3, ABO, ACACA, ACACB, ACAP1, ACAP2, ACAP3, ACAT1, ACE, ACE2, ACLY, ACMSD, ACO1, ACO2, ACP5, ACP7, ACR,
ACSM1, ACSM2A, ACSM2B, ACSM3, ACSM4, ACSM5, ACSM6, ACTN1, ACTN2, ACTN3, ACTN4, ACVR1, ACVR1B, ACVR1C, ACVR2A, ACVR2B, ACVRL1, ACY1, ACY3, ADA, ADA2, ADAM10, ADAM11, ADAM12, ADAM15,
ADAM17, ADAM18, ADAM19, ADAM2, ADAM20, ADAM21, ADAM22, ADAM23, ADAM28, ADAM29, ADAM30, ADAM32, ADAM33, ADAM7, ADAM8, ADAM9, ADAMDEC1, ADAMTS1, ADAMTS10, ADAMTS12, ADAMTS13, ADAMTS14, ADAMTS15, ADAMTS16, ADAMTS17,
ADAMTS18, ADAMTS19, ADAMTS2, ADAMTS20, ADAMTS3, ADAMTS4, ADAMTS5, ADAMTS6, ADAMTS7, ADAMTS8, ADAMTS9, ADAMTSL1, ADAMTSL2, ADAMTSL3, ADAMTSL5, ADAP1, ADAP2, ADAR, ADARB1, ADARB2, ADAT1, ADAT2, ADAT3, ADCY1, ADCY10,
ADCY2, ADCY3, ADCY4, ADCY5, ADCY6, ADCY7, ADCY8, ADCY9, ADGB, ADGRE1, ADGRE2, ADGRE3, ADGRE5, ADGRL4, ADGRV1, ADH1A, ADH1B, ADH1C, ADH4, ADH5, ADH6, ADH7, ADHFE1, ADI1, ADK,
ADNP, ADNP2, ADO, ADPGK, ADPRH, ADPRHL1, ADPRM, ADPRS, ADSS1, ADSS2, AEBP1, AEBP2, AFG3L2, AFP, AGAP1, AGAP11, AGAP2, AGAP3, AGAP4, AGAP5, AGAP6, AGAP7P, AGAP9, AGBL1, AGBL2,
AGBL3, AGBL4, AGBL5, AGFG1, AGFG2, AGMAT, AGMO, AGO2, AGRN, AGTPBP1, AICDA, AIF1, AIF1L, AIFM3, AIRE, AJUBA, AKAP13, AKAP8, AKAP8L, ALAD, ALB, ALKBH1, ALKBH2, ALKBH3, ALKBH4,
ALKBH5, ALKBH6, ALKBH7, ALKBH8, ALOX12, ALOX12B, ALOX15, ALOX15B, ALOX5, ALOXE3, ALPG, ALPI, ALPL, ALPP, AMDHD1, AMDHD2, AMFR, AMHR2, AMPD1, AMPD2, AMPD3, AMY2A, AMY2B, AMZ1, AMZ2,
ANAPC11, ANG, ANGPT2, ANKEF1, ANKFY1, ANKIB1, ANKMY1, ANKMY2, ANKZF1, ANPEP, ANTXR1, ANTXR2, ANTXRL, ANXA1, ANXA10, ANXA11, ANXA13, ANXA2, ANXA3, ANXA4, ANXA5, ANXA6, ANXA7, ANXA8, ANXA8L1,
ANXA9, AOC1, AOC2, AOC3, AOPEP, AOX1, APCS, APEX1, APEX2, APIP, APLF, APLP1, APLP2, APOBEC1, APOBEC2, APOBEC3B, APOBEC3C, APOBEC3F, APOBEC3G, APOBEC3H, APOBEC4, APOE, APP, APTX, AR,
ARAF, ARAP1, ARAP2, ARAP3, ARFGAP1, ARFGAP2, ARFGAP3, ARG1, ARG2, ARHGAP29, ARHGAP45, ARHGEF2, ARHGEF28, ARID2, ARIH1, ARIH2, ARK2C, ARL1, ARL3, ARL6, ARMC1, ARSA, ARSB, ARSD, ARSF,
ARSG, ARSH, ARSI, ARSJ, ARSK, ARSL, ASAP1, ASAP2, ASAP3, ASGR1, ASH1L, ASH2L, ASPA, ASPH, ASPHD2, ASPN, ASTL, ASXL1, ASXL2, ASXL3, ATF2, ATF7, ATMIN, ATOX1, ATP10A,
ATP10B, ATP10D, ATP11A, ATP11B, ATP11C, ATP12A, ATP13A1, ATP13A2, ATP13A3, ATP13A4, ATP13A5, ATP1A1, ATP1A2, ATP1A3, ATP1A4, ATP23, ATP2A1, ATP2A2, ATP2A3, ATP2B1, ATP2B2, ATP2B3, ATP2B4, ATP2C1, ATP2C2,
ATP4A, ATP7A, ATP7B, ATP8A1, ATP8A2, ATP8B1, ATP8B2, ATP8B3, ATP8B4, ATP9A, ATP9B, ATRX, ATXN7L3, AURKB, B3GAT1, B3GAT2, B3GAT3, B3GNT1, B4GALT1, B4GALT2, B4GALT3, B4GALT4, B4GALT5, B4GALT6, B4GALT7,
BAK1, BARD1, BAZ1A, BAZ1B, BAZ2A, BAZ2B, BBOX1, BCKDHA, BCL11A, BCL11B, BCL6, BCL6B, BCO1, BCO2, BEX3, BFAR, BGLAP, BHMT, BHMT2, BIRC2, BIRC3, BIRC5, BIRC7, BIRC8, BKGD,
BLVRA, BMP1, BMPR1A, BMPR1B, BMPR2, BMX, BNC1, BNC2, BNIP2, BPNT1, BPNT2, BPTF, BRAF, BRAP, BRCA1, BRCC3, BRD1, BRF1, BRF2, BRIP1, BRPF1, BRPF3, BRSK1, BRSK2, BSN,
BSPRY, BTK, C1GALT1, C1R, C1S, C2, C2CD4A, C2CD4B, C2CD5, CA1, CA12, CA13, CA14, CA2, CA3, CA4, CA5A, CA5B, CA6, CA7, CA8, CA9, CABP1, CABP2, CABP4,
CABP5, CABP7, CABS1, CABYR, CACNA1A, CACNA1B, CACNA1C, CACNA1D, CACNA1E, CACNA1F, CACNA1H, CACNA1S, CACNA2D1, CACNA2D2, CACNA2D3, CACNA2D4, CAD, CADPS, CADPS2, CALB1, CALB2, CALML3, CALML4, CALML5, CALML6,
CALN1, CALR, CALR3, CALU, CAMKK2, CANT1, CANX, CAPN1, CAPN11, CAPN12, CAPN13, CAPN14, CAPN15, CAPN2, CAPN3, CAPN8, CAPN9, CAPNS1, CAPNS2, CAPS, CAPS2, CAPSL, CARNS1, CARS1, CARS2,
CASQ1, CASQ2, CASZ1, CAT, CBFA2T2, CBFA2T3, CBL, CBLB, CBLC, CBLL1, CBLL2, CCBE1, CCDC47, CCNB1IP1, CCS, CD209, CD248, CD4, CD69, CD93, CDA, CDADC1, CDC42BPA, CDC42BPB, CDC42BPG,
CDC7, CDH1, CDH10, CDH11, CDH12, CDH13, CDH15, CDH16, CDH17, CDH18, CDH19, CDH2, CDH20, CDH22, CDH23, CDH24, CDH26, CDH3, CDH4, CDH5, CDH6, CDH7, CDH8, CDH9, CDHR1,
CDHR2, CDHR3, CDHR4, CDHR5, CDIPT, CDK15, CDK2, CDK5R1, CDK5RAP1, CDKAL1, CDKN1A, CDO1, CELA1, CELSR1, CELSR2, CELSR3, CEPT1, CERK, CETN1, CETN2, CETN3, CFI, CGAS, CGREF1, CGRRF1,
CH25H, CHAMP1, CHD3, CHD4, CHD5, CHEK2, CHFR, CHMP1A, CHN1, CHN2, CHORDC1, CHP1, CHP2, CHPF, CHPT1, CHSY1, CHSY3, CHURC1, CHURC1-FNTB, CIAO2A, CIAO3, CIAPIN1, CIB1, CIB2, CIB3,
CIB4, CILK1, CISD1, CISD2, CISD3, CIT, CIZ1, CLCA1, CLCA2, CLCA4, CLCNKA, CLCNKB, CLEC17A, CLEC3B, CLEC4M, CLEC7A, CLGN, CLIP1, CLPX, CLSTN1, CLSTN2, CLSTN3, CLXN, CLYBL, CMC1,
CNBP, CNDP1, CNDP2, CNOT4, CNOT6, CNOT6L, CNOT7, CNOT8, COL10A1, COL11A1, COL11A2, COL18A1, COL1A1, COL1A2, COL27A1, COL2A1, COL3A1, COL5A1, COL5A2, COL9A1, COLEC12, COMMD1, COMMD3-BMI1, COMP, COMT,
COP1, COPS5, COQ7, COX11, COX17, COX5A, COX5B, CP, CPA1, CPA2, CPA3, CPA4, CPA5, CPA6, CPB1, CPB2, CPD, CPE, CPEB1, CPM, CPN1, CPNE6, CPO, CPPED1, CPQ,
CPS1, CPSF3, CPSF4, CPSF4L, CPXCR1, CPXM1, CPXM2, CPZ, CRACR2A, CRACR2B, CRB1, CRB2, CRBN, CREB5, CREBBP, CRELD1, CRELD2, CRIP1, CRIP2, CRIP3, CRNN, CRP, CRTAC1, CRYAB, CRYZ,
CRYZL1, CSGALNACT1, CSGALNACT2, CSH1, CSHL1, CSN2, CSNK1G2, CSNK2B, CSRP1, CSRP2, CSRP3, CTCF, CTCFL, CTDSP1, CTDSP2, CTDSPL, CUBN, CUL9, CUTC, CXXC1, CXXC5, CYB561, CYB561A3, CYB561D1, CYB561D2,
CYB5A, CYB5B, CYB5D1, CYB5R4, CYBA, CYBB, CYBRD1, CYC1, CYCS, CYGB, CYLD, CYP11A1, CYP11B1, CYP11B2, CYP17A1, CYP19A1, CYP1A1, CYP1A2, CYP1B1, CYP20A1, CYP21A2, CYP24A1, CYP26A1, CYP26B1, CYP26C1,
CYP27A1, CYP27B1, CYP27C1, CYP2A13, CYP2A6, CYP2A7, CYP2B6, CYP2C18, CYP2C19, CYP2C8, CYP2C9, CYP2D6, CYP2E1, CYP2F1, CYP2J2, CYP2R1, CYP2S1, CYP2U1, CYP2W1, CYP39A1, CYP3A4, CYP3A43, CYP3A5, CYP3A7, CYP46A1,
CYP4A11, CYP4A22, CYP4B1, CYP4F11, CYP4F12, CYP4F2, CYP4F22, CYP4F3, CYP4F8, CYP4V2, CYP4X1, CYP4Z1, CYP51A1, CYP7A1, CYP7B1, CYP8B1, DAG1, DAGLA, DAGLB, DBF4, DBF4B, DBH, DBR1, DCHS1, DCHS2,
DCP2, DCST1, DCT, DCTD, DCTPP1, DDAH1, DDHD1, DDHD2, DDR1, DDX11, DDX41, DDX59, DEAF1, DEF8, DGCR8, DGKA, DGKB, DGKD, DGKE, DGKG, DGKH, DGKI, DGKK, DGKQ, DGKZ,
DHH, DHX57, DHX58, DICER1, DIDO1, DIS3L2, DLD, DLK2, DLL1, DLL4, DMAC2L, DMD, DMP1, DMPK, DMRT1, DMRT2, DMRT3, DMRTA1, DMRTA2, DMRTB1, DMRTC2, DNA2, DNAH7, DNAJA1, DNAJA2,
DNAJA3, DNAJA4, DNAJC21, DNAJC24, DNASE1L2, DNASE1L3, DNER, DNLZ, DNMT1, DNMT3A, DNMT3B, DNMT3L, DNPEP, DNTT, DOC2A, DOC2B, DOHH, DPEP1, DPEP2, DPEP3, DPF1, DPF2, DPF3, DPH3, DPH3P1,
DPP3, DPYD, DPYS, DRC8, DROSHA, DRP2, DSC1, DSC2, DSC3, DSG1, DSG2, DSG3, DSG4, DSPP, DST, DTD1, DTNA, DTNB, DTX1, DTX2, DTX3, DTX3L, DTX4, DUOX1, DUOX2,
DUS3L, DUSP12, DUT, DXO, DYRK2, DYRK3, DYRK4, DYSF, DYTN, DZANK1, DZIP1, DZIP1L, DZIP3, E4F1, EBF1, EBF2, EBF3, EBF4, ECE1, ECE2, ECEL1, EDEM1, EDEM2, EDEM3, EDIL3,
EEA1, EFCAB11, EFCAB12, EFCAB14, EFCAB3, EFCAB5, EFCAB6, EFCAB7, EFCAB9, EFCC1, EFEMP1, EFEMP2, EFHB, EFHC1, EFHC2, EFHD1, EFHD2, EGF, EGFL6, EGFL7, EGFL8, EGLN1, EGLN2, EGLN3, EGR1,
EGR2, EGR3, EGR4, EHD1, EHD2, EHD3, EHD4, EHMT1, EHMT2, EIF2S2, ELAC1, ELAC2, ELOF1, ELP3, EME1, EML1, ENDOD1, ENDOG, ENDOU, ENDOV, ENO1, ENO2, ENO3, ENOPH1, ENOSF1,
ENPEP, ENPP1, ENPP2, ENPP3, ENPP4, ENPP5, ENTPD7, ENTPD8, EP300, EPDR1, EPHX2, EPS15, EPS15L1, EPX, ERAP1, ERAP2, ERCC2, ERCC5, ERI1, ERI2, ERI3, ERMP1, ERN1, ERN2, ESCO1,
ESCO2, ESR1, ESR2, ESRRA, ESRRB, ESRRG, ESYT1, ESYT2, ESYT3, ETFDH, ETHE1, EWSR1, EXD3, EXO1, EXO5, EXOG, EXT1, EXT2, EXTL2, EXTL3, EYA1, EYA2, EYA3, EYA4, EYS,
F10, F13A1, F2, F5, F7, F8, F9, FA2H, FAAP20, FADS1, FADS2, FADS3, FAH, FAHD1, FAHD2A, FAHD2B, FAM170A, FAM20C, FAM90A1, FAN1, FANCL, FARS2, FARSB, FASN, FAT1,
FAT2, FAT3, FAT4, FAXDC2, FBLIM1, FBLN1, FBLN2, FBLN5, FBLN7, FBN1, FBN2, FBN3, FBP1, FBP2, FBXL19, FBXL5, FBXO11, FBXO30, FBXO40, FBXO43, FBXO5, FCER2, FCN1, FDPS, FDX1,
FDX2, FDXACB1, FECH, FEN1, FEZF1, FEZF2, FGD1, FGD2, FGD3, FGD4, FGD5, FGD6, FGG, FHL1, FHL2, FHL3, FHL5, FIBCD1, FIGNL1, FIZ1, FKBP10, FKBP14, FKBP7, FKBP8, FKBP9,
FLG, FLG2, FLYWCH1, FOLH1, FOLH1B, FOXK2, FOXP1, FOXP2, FOXP3, FOXP4, FRAS1, FREM1, FREM2, FREM3, FRRS1, FSCB, FSTL1, FSTL4, FSTL5, FTH1, FTHL17, FTL, FTMT, FTO, FURIN,
FUS, FXN, FYCO1, FYN, G2E3, GALNS, GALNT1, GALNT10, GALNT11, GALNT12, GALNT13, GALNT14, GALNT15, GALNT16, GALNT17, GALNT18, GALNT2, GALNT3, GALNT5, GALNT6, GALNT7, GALNT8, GALNT9, GALNTL5, GALNTL6,
GALT, GART, GAS6, GATA1, GATA2, GATA3, GATA4, GATA5, GATA6, GATAD1, GATAD2A, GATAD2B, GBGT1, GCA, GCH1, GCK, GCLC, GCM1, GCM2, GDA, GDE1, GDPD1, GDPD2, GDPD3, GDPD4,
GEM, GEN1, GET3, GFI1, GFI1B, GGPS1, GH1, GIT1, GIT2, GLI1, GLI2, GLI3, GLI4, GLIS1, GLIS2, GLIS3, GLO1, GLRX2, GLRX3, GLRX5, GLUL, GMEB1, GMEB2, GMIP, GMPR,
GMPR2, GNA11, GNA12, GNA13, GNA14, GNA15, GNAI1, GNAI2, GNAI3, GNAL, GNAO1, GNAQ, GNAS, GNAT1, GNAT2, GNAT3, GNAZ, GNE, GNPTAB, GNS, GPATCH8, GPC1, GPD2, GPHN, GPR39,
GRIN1, GRIN2A, GRIN2B, GSN, GSR, GSS, GTF2B, GTF2E1, GTF2H3, GTF3A, GTPBP10, GTPBP6, GTPBP8, GTSF1, GTSF1L, GUCA1A, GUCA1B, GUCA1C, GUCY1B1, GYG1, GZF1, HAAO, HACL1, HACL2, HAGH,
HAGHL, HARBI1, HBB, HBD, HBE1, HBG1, HBG2, HBM, HBQ1, HBZ, HCCS, HDAC4, HDAC5, HDAC6, HDAC7, HDAC8, HDAC9, HDDC3, HDHD2, HECTD1, HEG1, HELZ2, HENMT1, HEPH, HEPHL1,
HERC2, HGD, HGS, HHIP, HIC1, HIC2, HIF1AN, HINFP, HIVEP1, HIVEP2, HIVEP3, HLTF, HMCN1, HMGCL, HMGCLL1, HMOX1, HMOX2, HNF4A, HNF4G, HPCA, HPCAL1, HPCAL4, HPD, HPDL, HPGDS,
HPRT1, HPX, HR, HRC, HRG, HRNR, HSCB, HSP90B1, HSPA5, HSPG2, HTN3, IDE, IDH1, IDH2, IDH3A, IDH3B, IDH3G, IDI1, IDI2, IDO1, IDO2, IDS, IFIH1, IFT25, IGFBP3,
IGHMBP2, IHH, IKBKG, IKZF1, IKZF2, IKZF3, IKZF4, IKZF5, IL1A, ILKAP, IMPA1, IMPA2, IMPDH1, IMPDH2, ING1, ING2, ING3, ING4, ING5, INO80B, INPP1, INPP5B, INSM1, INSM2, INTS12,
IQGAP1, IRAK3, IRAK4, IREB2, IRF2BP1, IRF2BP2, IRF2BPL, ISCA1, ISCA2, ISCU, ISG20, ISL1, ISL2, ITGA1, ITGA10, ITGA11, ITGA2, ITGA2B, ITGA3, ITGA4, ITGA5, ITGA6, ITGA7, ITGA8, ITGA9,
ITGAD, ITGAE, ITGAL, ITGAM, ITGAV, ITGAX, ITGB1, ITGB1BP2, ITGB2, ITGB7, ITIH1, ITK, ITPA, ITPK1, ITSN1, ITSN2, JADE1, JADE2, JADE3, JAG1, JAG2, JAZF1, JMJD1C, JMJD6, KALRN,
KARS1, KAT5, KAT6A, KAT6B, KAT7, KAT8, KCMF1, KCNA4, KCND1, KCND2, KCND3, KCNIP1, KCNIP2, KCNIP3, KCNIP4, KCNJ11, KCNMA1, KDM1B, KDM2A, KDM2B, KDM3A, KDM3B, KDM4A, KDM4B, KDM4C,
KDM4D, KDM4E, KDM5A, KDM5B, KDM5C, KDM5D, KDM6A, KDM6B, KDM7A, KDM8, KEL, KIN, KIT, KLF1, KLF10, KLF11, KLF12, KLF13, KLF15, KLF16, KLF17, KLF2, KLF3, KLF4, KLF5,
KLF6, KLF7, KLF8, KLF9, KLK4, KMT2A, KMT2B, KMT2C, KMT2D, KMT2E, KNG1, KPNB1, KSR1, KSR2, L3MBTL1, L3MBTL2, L3MBTL4, LACTB2, LALBA, LANCL1, LAP3, LARGE1, LARGE2, LASP1, LATS1,
LATS2, LCN2, LCP1, LDB3, LDLR, LENG9, LETM1, LFNG, LHPP, LHX1, LHX2, LHX3, LHX4, LHX5, LHX6, LHX8, LHX9, LIAS, LIG1, LIG3, LIG4, LIMA1, LIMCH1, LIMD1, LIMD2,
LIMK1, LIMK2, LIMS1, LIMS2, LIN28A, LIN28B, LMAN1, LMAN2, LMAN2L, LMCD1, LMLN, LMO1, LMO2, LMO3, LMO4, LMO7, LMX1A, LMX1B, LNPEP, LNPK, LNX1, LNX2, LONRF1, LONRF2, LONRF3,
LOX, LOXL1, LOXL2, LOXL3, LOXL4, LPCAT1, LPCAT2, LPO, LPP, LPXN, LRP1, LRP1B, LRP2, LRP4, LRP8, LRRK1, LRSAM1, LTA4H, LTBP1, LTBP2, LTBP3, LTBP4, LTF, LTN1, LVRN,
LYAR, MACF1, MAN1A1, MAN1A2, MAN1B1, MAN1C1, MAN2A1, MAN2A2, MAN2B1, MAN2B2, MAN2C1, MAP2K5, MAP2K7, MAP3K1, MAP3K13, MAP3K15, MAP3K2, MAP3K20, MAP3K3, MAP3K4, MAP3K5, MAP3K6, MAP3K7, MAP3K8, MAPDA,
MAPK12, MARCHF1, MARCHF10, MARCHF11, MARCHF2, MARCHF3, MARCHF4, MARCHF5, MARCHF6, MARCHF7, MARCHF8, MARCHF9, MARK1, MARK2, MASP1, MASP2, MAST1, MAST2, MAST3, MAST4, MAT1A, MAT2A, MATN2, MATR3, MAZ,
MB, MBD1, MBL2, MBLAC1, MBLAC2, MBNL1, MBNL2, MBNL3, MBTD1, MBTPS2, MCCC1, MCEE, MCFD2, MCM10, MCM2, MCTP1, MCTP2, MDM2, MDM4, MDP1, ME1, ME2, ME3, MECOM, MECR,
MEFV, MEGF6, MEGF8, MELK, MELTF, MEP1A, MEP1B, METAP1, METAP1D, METAP2, METTL17, MEX3A, MEX3B, MEX3C, MEX3D, MFNG, MGAT1, MGAT4A, MGAT4B, MGAT4C, MGAT5B, MGMT, MGP, MGRN1, MIB1,
MIB2, MICAL1, MICAL2, MICAL3, MICALL1, MICALL2, MICU1, MICU2, MICU3, MID1, MID2, MIOX, MIPEP, MKNK2, MKRN1, MKRN2, MKRN3, MLLT10, MLLT6, MLPH, MME, MMEL1, MMP1, MMP10, MMP11,
MMP12, MMP13, MMP14, MMP15, MMP16, MMP17, MMP19, MMP2, MMP20, MMP21, MMP23B, MMP24, MMP25, MMP26, MMP27, MMP28, MMP3, MMP7, MMP8, MMP9, MMUT, MNAT1, MOB1A, MOB1B, MOB2,
MOB3A, MOB3B, MOB3C, MOB4, MOCOS, MOCS1, MOCS3, MORC1, MORC2, MORC3, MORC4, MOV10L1, MOXD1, MPI, MPO, MPPE1, MPPED2, MRE11, MSH2, MSH6, MSL2, MSMO1, MSRB1, MSRB2, MSRB3,
MSS51, MT-CO1, MT-CO2, MT-CYB, MT1A, MT1B, MT1E, MT1F, MT1G, MT1H, MT1HL1, MT1M, MT1X, MT2A, MT3, MT4, MTA1, MTA2, MTA3, MTARC1, MTARC2, MTF1, MTF2, MTG2, MTHFD2,
MTMR3, MTMR4, MTPAP, MTR, MTRR, MUL1, MUS81, MUTYH, MYBPC3, MYCBP2, MYL1, MYL10, MYL11, MYL12A, MYL12B, MYL2, MYL3, MYL4, MYL5, MYL6, MYL6B, MYL7, MYL9, MYLIP, MYLK,
MYNN, MYO5A, MYO9A, MYO9B, MYRIP, MYSM1, MYT1, MYT1L, MZF1, NAALAD2, NAALADL1, NADK, NAIP, NANOS1, NANOS2, NANOS3, NAPEPLD, NAXE, NBR1, NCALD, NCAN, NCS1, NDOR1, NDUFAB1, NDUFS1,
NDUFS2, NDUFS7, NDUFS8, NDUFV1, NDUFV2, NECAB1, NECAB2, NECAB3, NEIL1, NEIL2, NEIL3, NEK1, NEK10, NEK11, NEK2, NEK3, NEK4, NEK5, NEK6, NEK7, NEK8, NEK9, NELL1, NELL2, NENF,
NEURL1, NEURL1B, NEURL3, NFS1, NFU1, NFX1, NFXL1, NGB, NGLY1, NHLRC1, NID1, NID2, NIF3L1, NIM1K, NIN, NINL, NKD1, NKD2, NLK, NLN, NLRC4, NME1, NME3, NME4, NME6,
NME7, NMRK1, NMRK2, NOAZFP, NOB1, NOCT, NOL3, NOS1, NOS2, NOS3, NOTCH1, NOTCH2, NOTCH3, NOTCH4, NOX1, NOX5, NPAS2, NPEPL1, NPEPPS, NPLOC4, NPNT, NPTX1, NPTX2, NPTXR, NQO2,
NR1D1, NR1D2, NR1H2, NR1H3, NR1H4, NR1I2, NR1I3, NR2C1, NR2C2, NR2E1, NR2E3, NR2F1, NR2F2, NR2F6, NR3C1, NR3C2, NR4A1, NR4A2, NR4A3, NR5A1, NR5A2, NR6A1, NRAP, NRDC, NRP1,
NRP2, NRXN1, NRXN2, NRXN3, NSD1, NSD2, NSD3, NSF, NSMCE1, NSMCE2, NT5C, NT5C1A, NT5C2, NT5C3A, NT5C3B, NT5DC1, NT5DC2, NT5DC3, NT5DC4, NT5E, NT5M, NTHL1, NUAK1, NUAK2, NUBP1,
NUBP2, NUBPL, NUCB1, NUCB2, NUDT1, NUDT10, NUDT11, NUDT12, NUDT13, NUDT14, NUDT15, NUDT16, NUDT17, NUDT18, NUDT19, NUDT3, NUDT4, NUDT5, NUDT7, NUDT8, NUFIP1, NUP153, NUP42, OAS1, OAS2,
OAS3, OBI1, OBSCN, OC90, OCM, OCM2, ODR4, OGDH, OGDHL, OGFOD1, OGFOD2, OGFOD3, OIT3, OLA1, OMA1, OPA1, OSGEP, OSGEPL1, OSR1, OSR2, OTOF, OTOP3, OTUD7A, OTUD7B, OVCH1,
OVOL1, OVOL2, OVOL3, OXSR1, P2RX1, P2RX2, P2RX4, P2RX7, P3H1, P3H2, P3H3, P4HA1, P4HA2, P4HA3, P4HTM, PADI1, PADI2, PADI3, PADI4, PADI6, PAH, PAK3, PAM, PAN3, PAPLN,
PAPOLA, PAPOLB, PAPOLG, PAPPA, PAPPA2, PARK7, PARN, PARP1, PARP12, PATZ1, PC, PCCA, PCDH1, PCDH10, PCDH11X, PCDH11Y, PCDH12, PCDH15, PCDH17, PCDH18, PCDH19, PCDH20, PCDH7, PCDH8, PCDH9,
PCDHA1, PCDHA10, PCDHA11, PCDHA12, PCDHA13, PCDHA2, PCDHA3, PCDHA4, PCDHA5, PCDHA6, PCDHA7, PCDHA8, PCDHA9, PCDHAC1, PCDHAC2, PCDHB1, PCDHB10, PCDHB11, PCDHB12, PCDHB13, PCDHB14, PCDHB15, PCDHB16, PCDHB2, PCDHB3

Link: http://amigo.geneontology.org/amigo/term/GO:0046872
